Idiopathic Pulmonary Fibrosis
Homo sapiens, DisGeNET, all sources

UMLS: C1800706
Class: Disease or Syndrome

Score 0.3 or more (22):
SFTPA2, MUC5B, DSP, RTEL1, SFTPC, TERT, TERC, SFTPA1, PARN, FAM13A, ATP11A, STN1, DPP9, STAT3, WNT5A, ABCA3, HIF1A, MMP3, PLAU, ESR1, GPER1, TNF

Score 0.1 to 0.3 (25):
- CCL2 (C-C motif chemokine ligand 2)
- FOSL2 (FOS like 2, AP-1 transcription factor subunit)
- TOLLIP (toll interacting protein)
- ACTB (actin beta)
- AGER (advanced glycosylation end-product specific receptor)
- CAV1 (caveolin 1)
- CEL (carboxyl ester lipase)
- CFTR (CF transmembrane conductance regulator)
- CCN2 (cellular communication network factor 2)
- FN1 (fibronectin 1)
- IFNG (interferon gamma)
- IL1B (interleukin 1 beta)
- IL6 (interleukin 6)
- CXCL8 (C-X-C motif chemokine ligand 8)
- PTGS2 (prostaglandin-endoperoxide synthase 2)
- TGFB1 (transforming growth factor beta 1)
- TP53 (tumor protein p53)
- VEGFA (vascular endothelial growth factor A)
- POSTN (periostin)
- SLC27A5 (solute carrier family 27 member 5)
- MMRN1 (multimerin 1)
- TTYH1 (tweety family member 1)
- PARP9 (poly(ADP-ribose) polymerase family member 9)
- MAPT-AS1 (MAPT antisense RNA 1)
- RTEL1-TNFRSF6B (RTEL1-TNFRSF6B readthrough (NMD candidate))

Score below 0.1, mostly text-mined (756):
PIK3CA, PIK3CB, PIK3CD, PIK3CG, RASA1, CXCR4, RGS6, CTNNB1, IL4, IL13, SMN1, SMN2, IL1RN, MMP7, SFTPD, MIR21, IL1A, IL17A, LOX, MT-CO2, NFE2L2, SERPINE1, PLG, MTCO2P12, CDKN2A,
FGF2, FOXO3, HSPA4, IGF1, IL10, SMAD2, MMP9, PTEN, THY1, VIM, SMUG1, NOX4, COPD, AKT1, DECR1, EGFR, F2R, MUC1, PTK2, SPP1, SOCS1, NR1I2, MYDGF, IL25, PINK1,
TSLP, IL33, MIR155, AGT, APCS, CCND1, DDR1, CDKN1A, CR1, CRP, DCN, LPAR1, FGF10, GLI1, HLA-DRB1, HMGB1, TNC, IGFBP5, CCN1, IL4R, IL11, CXCL10, LOXL2, MMP1, MPO,
PDGFRB, S100A4, CCL3, CCL18, CXCL12, SPARC, TIMP3, TLR3, TLR4, TWIST1, WNT1, TP63, CCN4, MSC, CXCL14, CXCL13, SIRT6, MMP28, SLC52A2, NLRP3, RBM45, PWAR1, MIRLET7D, MIR29A, ANGPT1,
ANGPT2, ANXA5, XIAP, BCL2, CASP3, SERPINH1, MS4A1, CEACAM5, CHI3L1, COL1A1, COL3A1, COMP, CSF2, ACE, DDIT3, DKC1, DNMT1, E2F1, EDN1, EGF, EGR1, ELN, MARK2, EP300, EZH2,
FCGR3B, FGF1, FGFR2, VEGFD, FOLR2, MTOR, GABPA, HCL2, HGF, HLA-A, HLA-B, HOXD13, HSPA1A, HSPA1B, HSPA5, HSP90AA1, IGFBP3, IL9, CXCR2, IL18, IRF5, JAK2, JUN, LTBP1, SMAD3,
MST1, MT-CO1, PCNA, PDGFA, ENPP2, SERPINA1, MAPK1, PTGS1, MOK, REN, RHCE, ROS1, SERPINB3, SDC2, SFTPB, ADAM17, TRBV20OR9-2, TGFA, TGFBR2, TM7SF2, TNFRSF1B, TAM, BECN1, TNFSF10, TRPA1,
ADIPOQ, AIM2, HDAC9, YAP1, MERTK, RIPK3, NLRP1, SMG1, PHGDH, CD274, TLR9, KRT20, ACE2, GER, RXFP1, LCLAT1, MIR142, MIR18A, MIR185, MIR30A, MIR34A, ACR, ADAM10, ADAR, ADARB1,
ADORA2B, PARP1, JAG1, AGTR1, AGTR2, AKT2, ALK, ALOX5, ALPI, ALPP, AMBP, ANK1, ANXA1, ANXA2, BIRC5, APOA1, FAS, FASLG, AQP1, ARG1, RHOA, RND3, ATF3, ATF4, ATP12A,
BACH1, BCHE, BDNF, CXCR5, BMP3, BMP4, BMPR2, BRCA2, BTK, C3, C3AR1, C5AR1, VPS51, CASP4, RUNX2, CCNA2, CD28, TNFRSF8, CD36, CD40, CD47, CD68, ADGRE5, CD151, CDH2,
CDH11, CDKN2B, CETN1, CEACAM3, CEACAM7, CCR7, CNR1, CNR2, COL1A2, COL4A5, CR2, CREBBP, CRIP1, CRK, CRMP1, CRYAB, MAPK14, CSF1, CSF3, CSRP1, CST3, CTSL, CTSS, CUX1, CYP2C9,
CD55, DIO2, DNAH8, DNMT3B, ARID3A, ECE1, ECT2, ELAVL2, ELAVL3, ELK1, EPHA3, EPRS1, ERBB2, ERN1, ETS1, ETS2, F2RL1, F10, PTK2B, FAP, FBN1, FBN2, FCGR2A, FER, FGF7,
FGF9, FHIT, FOXF1, FOXM1, FOS, FOSB, FPR2, ACKR1, FZD2, GAS6, GATA6, GDF10, GGT1, CBLIF, GLB1, GLI2, GLRX, CCR10, GPR6, CXCR3, GPT, GPX4, NR3C1, ARHGAP35, HBE1,
HDAC2, HFE, HGFAC, HK2, HLF, HMOX1, FOXA2, HOXA2, HP, HPGD, HPS1, HRG, HSPA1L, HSPB1, HSPB2, HSP90AB1, HTR2A, HTR7, IAPP, ICAM1, IGF1R, IGFBP2, IL2, IL6R, IL6ST,
CXCR1, ITGA2, ITGA5, ITGB8, ITK, JUNB, JUND, KCNMA1, KIT, KNG1, KRAS, KRT5, KRT7, KRT8, L1CAM, LAMA3, RPSA, LDHA, LEP, LGALS1, LGALS3, LGALS7, LOXL1, LPA, LTA4H,
LTBP2, MARCKS, CD46, MECP2, KITLG, MGP, MID1, MIP, MAP3K10, MAP3K11, MMP2, MMP13, MMP19, MPG, MPST, MRC1, MSR1, MUC6, MYBPH, NEU1, NFATC3, NFKB1, GNE, NOS1, NOS2,
NOTCH1, NRF1, NT5E, NTRK1, NUP98, OSM, P2RX3, P2RY2, PDCD1, PDE6D, PDE6G, PDGFB, PF4, ATP8B1, ABCB1, PIM1, PKD1, PKD2, PKD3, PLK1, PLN, PLOD1, PRRX1, POU2AF1, PPBP,
CTSA, PPL, PPM1A, PTPA, PRKAA1, PRKAA2, PRKAB1, PRKD1, PRKDC, MAPK7, MAPK8, PROS2P, PSG2, PSMD7, PTCH1, PTGFR, PTPN11, PTPN13, PTX3, RAC1, RAD51, RAF1, RELA, RELB, RET,
RFC2, RGS2, RHO, RIEG2, ROM1, RPE65, RPS6KB2, S100A9, S100A12, CCL4, CCL5, CCL7, CCL8, CCL17, CCL21, CCL22, CXCL11, CXCL5, SDC1, SELENOP, SH3BP2, SHMT2, SIPA1, SKP2, SLC2A5,
SNAI2, SNAI1, SOAT1, SOD3, ST14, STAT4, STC1, STK3, SYT1, TAGLN, TAL1, TAFAZZIN, HNF1B, ZEB1, TMBIM6, TEK, TFRC, TGFBR1, TGM2, TIAM1, TIMP1, TIMP4, TLR2, TNFRSF1A, TNS1,
TPMT, TTR, TXN, TYRO3, TYRP1, UTRN, UVRAG, VCAM1, VIP, VWF, WNT7B, XBP1, XK, XRCC1, AIMP2, NR4A3, FGF23, IFT88, CDR3, H4C9, FZD1, H4C1, H4C4, H4C6, H4C12,
H4C11, H4C3, H4C8, H4C2, H4C5, H4C13, H4C14, MAD1L1, SEMA7A, BHLHE40, DENR, AOC3, NUMB, ABCC3, TNFSF14, TNFRSF14, TNFRSF10B, IL18R1, CFLAR, CCN5, ARHGEF7, SPHK1, USP13, HSPB3, F2RL3,
TM4SF5, PRC1, CCNE2, ARHGEF2, XPR1, CRLF1, MAPKAPK2, STK17B, KLF4, NREP, CD163, KL, HS6ST1, GRAP2, ABCG2, GDF15, TBPL1, CCL4L2, SART3, AREL1, HDAC6, DNM1L, TSPAN1, EBI3, PLXNC1,
ATP6AP2, EIF1, RABEPK, SPRY2, LANCL1, TUBA1B, FST, FBLN5, ERN2, AHSA1, LILRB1, MMP24, EBNA1BP2, CKAP4, METAP2, LILRB3, NUDT21, PSIP1, AKAP13, DUSP10, PADI2, NID2, MLXIP, KLRK1, DKK1,
ATG4B, PSME4, DICER1, SIRT3, SIRT1, BRD4, PADI4, DAPK2, IL17RA, RNF19A, WWTR1, POLDIP2, INTS1, B3GAT3, FBXO8, GREM1, IL37, DCPS, HIPK2, DROSHA, MYLIP, TMOD3, EEF2K, TBX21, ADGRE2,
DELEC1, ASCC1, ING4, SDF4, LEF1, MZB1, TLR7, SCLY, SIRT7, HDAC7, PIAS4, GPR84, PARPBP, STX17, MARCHF1, SLC52A1, ANO1, MSTO1, QRSL1, MEG3, HDAC8, INKA2, SULF2, TMPRSS4, RETN,
KIF15, SLC12A9, CD248, SLURP1, PELI1, CEMIP, RCN3, AICDA, MRTFA, FKBP10, SRR, NOD2, FBRS, GORASP1, DEPTOR, CDCP1, WNK1, ELOVL6, LILRA6, FSD1, GRHL2, TET1, ADAM33, CD276, COL18A1,
SLC2A10, MAP1LC3B, KREMEN1, MAGT1, LOXL4, RETNLB, LOXL3, PTPN5, HAVCR2, H2AC12, HS6ST2, IFT20, MUC16, ARHGAP12, H4C16, ASPRV1, SPPL2C, PGAM5, MARCHF8, ELMOD2, PCSK9, TAB3, P4HA3, MUC19, LAMA1,
LINC01140, ARMH1, RSPO2, CCL4L1, LIN28B, FENDRR, LINC00960, MIR130A, MIR130B, MIR140, MIR144, MIR145, MIR154, MIR15A, MIR186, MIR203A, MIR27A, MIR29C, MIR96, MIR323A, MIR326, MIR376C, PLF, MIR448, H4C15,
MIR409, MIR146B, MIR497, MIR486-1, MIR455, GGTLC5P, MIR630, GGTLC3, GGT2P, KRT8P3, CCR2, GGTLC4P, MIR766, CDKN2B-AS1, MIR708, MIR939, MIR1972-1, MIR3918, LOC100505909, MICA, KLRC4-KLRK1, DNM3OS, COMETT, LOC102725035, SIRT1-AS,
LOC107987462, LOC110806263, STIN2-VNTR, H3P28, H3P10, H3P40
